# nematode larval development (GO:0002119)

Organism: Caenorhabditis elegans
Source: WormEnrichr library GO Biological Process GeneRIF Predicted zscore
Set type: genes predicted for the term from their co-expression with genes already linked to it

Genes (200):
F14B4.1 dsh-1 alg-1 apl-1 W03G11.4 scd-1 kal-1 ldb-1 set-16 egl-46 dys-1 jmjd-3.1 W06H8.6 C05E11.3 daf-1 lrch-1 magi-1 plx-2 F26F12.3 unc-6 R04E5.8 exc-7 zfh-2 F11D5.1 rho-1
sor-1 rpm-1 unc-33 cbp-1 dep-1 unc-70 syg-1 ttx-1 gei-8 fln-2 dlg-1 frm-5.1 nab-1 sup-37 F57A8.1 grk-1 unc-5 hlb-1 egl-30 jac-1 grdn-1 rig-1 igcm-3 ztf-6 crb-1
K10C3.4 mab-20 dpy-23 egl-19 tln-1 atgp-1 C35E7.4 efn-2 ftt-2 rig-3 apb-1 nhr-25 arrd-25 gei-4 ebax-1 F52G3.1 T09B4.5 lgl-1 myrf-2 miz-1 K09F5.6 pha-4 rrc-1 sax-3 fmil-1
cam-1 dip-2 vab-3 frm-3 lit-1 lron-11 zfp-1 coh-1 C16H3.3 F33G12.6 blmp-1 afd-1 lin-59 attf-4 igcm-1 sdn-1 slo-1 atf-6 sup-12 lin-17 nlr-1 F07C6.4 cnt-2 ceh-20 C05A9.2
toe-4 ajm-1 gogo-1 unc-53 nsy-1 rgl-1 Y75B8A.6 unc-73 chts-1 Y67D8C.9 ttyh-1 hpk-1 cdh-1 tsp-17 B0198.3 ZK287.1 ten-1 hmr-1 C11E4.6 egl-27 syd-2 madd-2 dgn-1 ddr-2 hst-3.2
ncx-3 let-526 F43B10.1 aex-3 F46H5.4 dex-1 bam-2 pqn-41 C02B10.3 mig-15 mig-38 R03H10.2 bed-2 unc-83 cdh-9 rsf-1 daf-3 chd-3 hbl-1 gap-2 gpb-1 C06B8.7 pac-1 T28D6.4 ncam-1
mig-10 aat-3 frm-7 bug-1 syg-2 ptp-3 apa-2 asd-2 dpy-27 C17H11.6 unc-44 Y39G10AR.11 sma-9 F47G4.4 smp-1 egl-44 syd-1 ptrn-1 tag-278 zoo-1 pros-1 chd-7 sup-26 F10G8.8 syd-9
cdh-3 Y64G10A.7 zag-1 tol-1 dpy-22 vab-1 ddr-1 klc-2 clc-8 ced-11 C08G9.2 ceh-6 ptp-1 toca-1 atf-2 mec-8 shn-1 agr-1 daf-19 dpy-21 osg-1 F53B3.5 din-1 set-19 spc-1
